# MAP2K7

Organism: Homo sapiens
Source: miEAA, miRTarBase mature

microRNAs (90):
- hsa-let-7a-5p
- hsa-let-7b-5p
- hsa-let-7c-5p
- hsa-let-7d-5p
- hsa-let-7e-5p
- hsa-let-7f-5p
- hsa-let-7g-5p
- hsa-let-7i-5p
- hsa-miR-1182
- hsa-miR-1207-5p
- hsa-miR-125a-5p
- hsa-miR-125b-1-3p
- hsa-miR-1321
- hsa-miR-138-5p
- hsa-miR-149-3p
- hsa-miR-1827
- hsa-miR-1909-3p
- hsa-miR-1972
- hsa-miR-198
- hsa-miR-218-5p
- hsa-miR-2278
- hsa-miR-24-3p
- hsa-miR-3125
- hsa-miR-3155a
- hsa-miR-3155b
- hsa-miR-3178
- hsa-miR-3652
- hsa-miR-3916
- hsa-miR-3927-3p
- hsa-miR-3928-3p
- hsa-miR-3934-3p
- hsa-miR-4270
- hsa-miR-4299
- hsa-miR-4311
- hsa-miR-4430
- hsa-miR-4441
- hsa-miR-4451
- hsa-miR-4458
- hsa-miR-4500
- hsa-miR-4505
- hsa-miR-4524a-3p
- hsa-miR-4650-5p
- hsa-miR-4711-5p
- hsa-miR-4723-5p
- hsa-miR-4728-5p
- hsa-miR-4732-5p
- hsa-miR-4739
- hsa-miR-4756-5p
- hsa-miR-4763-3p
- hsa-miR-484
- hsa-miR-493-3p
- hsa-miR-5197-3p
- hsa-miR-520a-5p
- hsa-miR-525-5p
- hsa-miR-5698
- hsa-miR-5787
- hsa-miR-6077
- hsa-miR-635
- hsa-miR-6499-5p
- hsa-miR-6510-5p
- hsa-miR-6722-3p
- hsa-miR-6731-5p
- hsa-miR-6746-5p
- hsa-miR-6754-5p
- hsa-miR-6757-5p
- hsa-miR-6758-5p
- hsa-miR-6774-5p
- hsa-miR-6785-5p
- hsa-miR-6795-5p
- hsa-miR-6799-5p
- hsa-miR-6804-5p
- hsa-miR-6808-5p
- hsa-miR-6825-5p
- hsa-miR-6831-5p
- hsa-miR-6842-3p
- hsa-miR-6853-5p
- hsa-miR-6856-5p
- hsa-miR-6859-5p
- hsa-miR-6870-5p
- hsa-miR-6873-5p
- hsa-miR-6883-5p
- hsa-miR-6887-5p
- hsa-miR-6893-5p
- hsa-miR-7111-5p
- hsa-miR-7152-3p
- hsa-miR-8080
- hsa-miR-8085
- hsa-miR-889-5p
- hsa-miR-940
- hsa-miR-98-5p
